# endocardial cell differentiation

Organism: Homo sapiens
Source: miEAA, miRPathDB GO Biological process mature

microRNAs (5):
- hsa-miR-130a-3p
- hsa-miR-144-3p
- hsa-miR-146a-5p
- hsa-miR-34c-5p
- hsa-miR-449a
